# Short Mandible MP:0000088

Organism: Mus musculus
Source: Enrichr library MGI Mammalian Phenotype Level 4 2024
Set type: genes associated with a phenotype
Resource: http://www.informatics.jax.org/

Genes (63):
- Alx1 (ALX homeobox 1)
- Baz1b (bromodomain adjacent to zinc finger domain, 1B)
- Bmp5 (bone morphogenetic protein 5)
- Brd4 (bromodomain containing 4)
- Cacna1s (calcium channel, voltage-dependent, L type, alpha 1S subunit)
- Cask (calcium/calmodulin dependent serine protein kinase)
- Ccn2 (cellular communication network factor 2)
- Chrd (chordin)
- Chst11 (carbohydrate sulfotransferase 11)
- Chuk (conserved helix-loop-helix ubiquitous kinase)
- Col11a1 (collagen, type XI, alpha 1)
- Col2a1 (collagen, type II, alpha 1)
- Dlx5 (distal-less homeobox 5)
- Ednra (endothelin receptor type A)
- Egfr (epidermal growth factor receptor)
- Fgf9 (fibroblast growth factor 9)
- Fgfr1 (fibroblast growth factor receptor 1)
- Foxc1 (forkhead box C1)
- Gsc (goosecoid homeobox)
- Hand2 (heart and neural crest derivatives expressed 2)
- Hnrnph2 (heterogeneous nuclear ribonucleoprotein H2)
- Hoxa3 (homeobox A3)
- Hspg2 (perlecan (heparan sulfate proteoglycan 2))
- Ifitm5 (interferon induced transmembrane protein 5)
- Ihh (Indian hedgehog)
- Kat6b (K(lysine) acetyltransferase 6B)
- Limk2 (LIM domain kinase 2)
- Tbx1 (T-box 1)
- Loxl3 (lysyl oxidase-like 3)
- Ltbp1 (latent transforming growth factor beta binding protein 1)
- Mmp14 (matrix metallopeptidase 14 (membrane-inserted))
- Mmp2 (matrix metallopeptidase 2)
- Msx1 (msh homeobox 1)
- Pappa2 (pappalysin 2)
- Pdpk1 (3-phosphoinositide dependent protein kinase 1)
- Pds5b (PDS5 cohesin associated factor B)
- Phex (phosphate regulating endopeptidase homolog, X-linked)
- Pitx1 (paired-like homeodomain transcription factor 1)
- Pole4 (polymerase (DNA-directed), epsilon 4 (p12 subunit))
- Prickle1 (prickle planar cell polarity protein 1)
- Pth1r (parathyroid hormone 1 receptor)
- Pthlh (parathyroid hormone-like peptide)
- Rfng (RFNG O-fucosylpeptide 3-beta-N-acetylglucosaminyltransferase)
- Ror2 (receptor tyrosine kinase-like orphan receptor 2)
- Rspo2 (R-spondin 2)
- Ryk (receptor-like tyrosine kinase)
- Satb2 (special AT-rich sequence binding protein 2)
- Sh3pxd2b (SH3 and PX domains 2B)
- Six1 (sine oculis-related homeobox 1)
- Ski (ski proto-oncogene)
- Sostdc1 (sclerostin domain containing 1)
- Sox9 (SRY (sex determining region Y)-box 9)
- Tbx15 (T-box 15)
- Tcof1 (treacle ribosome biogenesis factor 1)
- Tfap2a (transcription factor AP-2, alpha)
- Tgfb2 (transforming growth factor, beta 2)
- Tmem107 (transmembrane protein 107)
- Trps1 (transcriptional repressor GATA binding 1)
- Vegfa (vascular endothelial growth factor A)
- Wdr19 (WD repeat domain 19)
- Wnt5a (WNT family member 5A)
- Xylt1 (xylosyltransferase 1)
- Zeb1 (zinc finger E-box binding homeobox 1)
